Organism: Caenorhabditis elegans
Source: WormBase anatomy annotations

Genes expressed here (6):
- hlh-2 (Helix-loop-helix protein hlh-2): WBPaper00004492
- madd-2 (E3 ubiquitin-protein ligase TRIM9): WBPaper00036485
- bro-1 (Core-binding factor subunit beta homolog bro-1): WBPaper00030954
- lin-32 (Protein lin-32): WBPaper00004324; WBPaper00004492; WBPaper00031700
- rnt-1 (Runt-related transcription factor rnt-1): WBPaper00026868
- mab-20 (Semaphorin-2A): WBPaper00003939

Structure: R2
Precursor of cells that form male sensory ray 2.
Identifier: WBbt:0006933
Parent terms: is a ray precursor cell
